ARF4 (Homo sapiens): relations recorded in curated interaction databases

ARF4 interacts with AAR2 (BioGRID) [PMID 28515276]; AATK (IntAct/BioGRID) [PMID 35384245]; ACACA (BioGRID) [PMID 35844135]; ACACB (BioGRID) [PMID 35844135]; ACADM (BioGRID) [PMID 26344197]; ADRB2 (BioGRID) [PMID 24561123]; AGO4 (IntAct/BioGRID) [PMID 19167051]; AGR2 (BioGRID) [PMID 30575818]; AIFM1 (IntAct/BioGRID) [PMID 29568061]; ALK (IntAct/BioGRID) [PMID 35384245]; ANKRD55 (BioGRID) [PMID 31620119]; ANLN (BioGRID) [PMID 31586073]; ANO6 (BioGRID) [PMID 35844135]; AP3D1 (BioGRID) [PMID 35844135]; AP3S1 (BioGRID) [PMID 35844135]; AP3S2 (BioGRID) [PMID 35844135]; AP4E1 (BioGRID) [PMID 35844135]; APBA1 (BioGRID) [PMID 12842896]; APBA2 (BioGRID) [PMID 12842896]; APBA3 (BioGRID) [PMID 12842896]; ARCN1 (BioGRID) [PMID 35844135]; ARF1 (BioGRID) [PMID 26344197, 33961781]; ARF3 (BioGRID) [PMID 33961781]; ARF5 (BioGRID) [PMID 33961781, 35271311]; ARF6 (BioGRID) [PMID 34079125].
ARF4 interacts with ARFGAP2 (BioGRID) [PMID 35844135]; ARFGAP3 (BioGRID) [PMID 35844135]; ARFIP1 (BioGRID) [PMID 35844135]; ARFIP2 (BioGRID) [PMID 35844135]; ARHGAP31 (IntAct/BioGRID) [PMID 32203420]; ASB14 (BioGRID) [PMID 24337577]; ASB17 (BioGRID) [PMID 24337577]; ATF2 (IntAct/BioGRID) [PMID 22304920]; ATG16L1 (BioGRID) [PMID 37689310]; AURKB (BioGRID) [PMID 31586073]; AXL (IntAct/BioGRID) [PMID 35384245]; BABAM1 (IntAct/BioGRID) [PMID 19615732]; BAG1 (BioGRID) [PMID 34428256]; BCAP31 (BioGRID) [PMID 35271311]; BCAR1 (IntAct) [PMID 28007913]; BET1 (IntAct/BioGRID) [PMID 29568061]; BIRC3 (BioGRID) [PMID 30948266]; BMI1 (IntAct/BioGRID) [PMID 34316702]; BSG (BioGRID) [PMID 28117675]; BTF3 (BioGRID) [PMID 33644029]; C9orf78 (BioGRID) [PMID 35844135]; CALCOCO2 (BioGRID) [PMID 33545068]; CCNF (BioGRID) [PMID 33729478]; CDC34 (BioGRID) [PMID 29564676]; CDC5L (BioGRID) [PMID 20467437].
ARF4 interacts with CDC73 (BioGRID) [PMID 27462432]; CDCA3 (BioGRID) [PMID 35844135]; CDK2 (BioGRID) [PMID 21319273]; CDK9 (BioGRID) [PMID 27684187]; CEP162 (BioGRID) [PMID 35844135]; CEP63 (IntAct) [PMID 35709258]; CFL1 (BioGRID) [PMID 26344197]; CFTR (IntAct/BioGRID) [PMID 26618866, 31324722, 36012204]; CGNL1 (BioGRID) [PMID 35844135]; CHMP4B (BioGRID) [PMID 31586073]; CLINT1 (BioGRID) [PMID 35844135]; CLN3 (BioGRID) [PMID 23464991]; CLN5 (BioGRID) [PMID 23464991]; COIL (BioGRID) [PMID 34079125]; COL4A3 (BioGRID) [PMID 35844135]; COPB1 (BioGRID) [PMID 35844135]; COPB2 (BioGRID) [PMID 35271311]; COPE (BioGRID) [PMID 35271311]; COPG1 (BioGRID) [PMID 35844135]; COPG2 (BioGRID) [PMID 35844135]; COPS3 (IntAct/BioGRID) [PMID 32296183]; COPZ1 (BioGRID) [PMID 35271311, 35844135]; COX14 (IntAct/BioGRID) [PMID 29568061]; CTCF (BioGRID) [PMID 30459231]; CUL3 (IntAct/BioGRID) [PMID 21145461, 35563538].
ARF4 interacts with DAZAP1 (BioGRID) [PMID 26344197]; DDRGK1 (BioGRID) [PMID 32807901]; DENND1A (BioGRID) [PMID 33443570]; DENND1B (BioGRID) [PMID 33443570]; DEPTOR (BioGRID) [PMID 35216969]; DLD (IntAct/BioGRID) [PMID 29128334]; DNAH12 (BioGRID) [PMID 24337577]; DPF2 (BioGRID) [PMID 28533407]; DUSP22 (BioGRID) [PMID 27432908]; DUX4 (IntAct) [PMID 26816005]; DUX4L9 (IntAct/BioGRID) [PMID 26816005]; ECT2 (BioGRID) [PMID 31586073]; EGFR (BioGRID/HPRD) [PMID 12446727]; EIF2S3 (BioGRID) [PMID 35844135]; ELAVL1 (BioGRID) [PMID 19322201]; ENG (IntAct/BioGRID) [PMID 31540324]; EPHA8 (IntAct/BioGRID) [PMID 35384245]; EPHB6 (IntAct/BioGRID) [PMID 35384245]; ERBB2 (IntAct/BioGRID) [PMID 35384245]; ERP44 (BioGRID) [PMID 35271311]; ESR2 (BioGRID) [PMID 29509190]; ETFA (BioGRID) [PMID 26344197]; EZH2 (BioGRID) [PMID 27634302, 36517590]; FBL (IntAct/BioGRID) [PMID 29568061]; FBP1 (BioGRID) [PMID 32041737].
ARF4 interacts with FBXO6 (BioGRID) [PMID 22268729]; FGFR1 (BioGRID) [PMID 18022941]; FGFR3 (IntAct/BioGRID) [PMID 35384245]; FGFR4 (IntAct/BioGRID) [PMID 35384245]; FLT1 (IntAct/BioGRID) [PMID 35384245]; FLT3 (IntAct/BioGRID) [PMID 35384245]; FLT4 (IntAct/BioGRID) [PMID 35384245]; FOLR1 (BioGRID) [PMID 34185411]; FOXO1 (BioGRID) [PMID 36964488]; FSCN1 (BioGRID) [PMID 31298480]; FUBP1 (BioGRID) [PMID 26344197]; FUBP3 (BioGRID) [PMID 26344197]; FURIN (BioGRID) [PMID 35844135]; FZR1 (BioGRID) [PMID 33306668]; GGA2 (BioGRID) [PMID 35844135]; GOLGA5 (BioGRID) [PMID 35844135]; GORASP2 (BioGRID) [PMID 35844135]; GRK5 (BioGRID) [PMID 22952844]; HCFC2 (BioGRID) [PMID 35844135]; HDAC6 (BioGRID) [PMID 35676659]; HDLBP (BioGRID) [PMID 36244648]; HECW2 (BioGRID) [PMID 24163370]; HK1 (IntAct/BioGRID) [PMID 29568061]; HNRNPD (BioGRID) [PMID 15231747]; HP1BP3 (BioGRID) [PMID 35844135].
ARF4 interacts with HRAS (IntAct) [PMID 30194290]; HSP90B1 (BioGRID) [PMID 35271311]; HSPA8 (BioGRID) [PMID 32687490]; IDH1 (BioGRID) [PMID 26344197]; IFITM3 (IntAct/BioGRID) [PMID 30833792]; IGF1R (IntAct/BioGRID) [PMID 35384245]; IGF2R (BioGRID) [PMID 35844135]; IKBKG (BioGRID) [PMID 26258637]; INPPL1 (BioGRID) [PMID 35271311]; INSRR (IntAct/BioGRID) [PMID 35384245]; ISG15 (BioGRID) [PMID 33024031]; KATNB1 (BioGRID) [PMID 37689310]; KIAA0319L (BioGRID) [PMID 35844135]; KIF14 (BioGRID) [PMID 31586073]; KIF23 (BioGRID) [PMID 31586073]; KRAS (IntAct) [PMID 30194290]; KRT9 (BioGRID) [PMID 35844135]; L1TD1 (IntAct) [PMID 25702638]; LAMTOR1 (BioGRID) [PMID 34079125, 35844135]; LDHA (BioGRID) [PMID 26344197]; LDHAL6A (BioGRID) [PMID 26344197]; LDHAL6B (BioGRID) [PMID 26344197]; LDHB (BioGRID) [PMID 26344197]; LDHC (BioGRID) [PMID 26344197]; LEMD3 (BioGRID) [PMID 35844135].
ARF4 interacts with LGALS1 (BioGRID) [PMID 26344197]; LMAN2 (BioGRID) [PMID 35271311]; LMBR1L (BioGRID) [PMID 31073040]; LMTK3 (IntAct/BioGRID) [PMID 35384245]; LRBA (BioGRID) [PMID 35844135]; LRRK2 (IntAct) [PMID 31046837]; MAP1LC3B (BioGRID) [PMID 29149599, 33545068]; MAPT (IntAct/BioGRID) [PMID 35063084, 36634849]; MCCC1 (BioGRID) [PMID 35844135]; MCM2 (BioGRID) [PMID 25963833]; MED20 (IntAct/BioGRID) [PMID 25281560]; MET (IntAct/BioGRID) [PMID 35384245]; MST1R (IntAct/BioGRID) [PMID 35384245]; MTAP (BioGRID) [PMID 26344197]; MYC (IntAct/BioGRID) [PMID 17314511, 29467282]; NBR1 (BioGRID) [PMID 33545068]; NCBP2AS2 (BioGRID) [PMID 35844135]; NECAP2 (BioGRID) [PMID 35844135]; NFKB1 (IntAct) [PMID 25609649]; NONO (BioGRID) [PMID 34017080]; NPC1 (BioGRID) [PMID 33144569]; NR2C2 (BioGRID) [PMID 30463901]; NRAS (IntAct/BioGRID) [PMID 30194290]; NTRK1 (IntAct/BioGRID) [PMID 35384245]; NTRK3 (IntAct/BioGRID) [PMID 35384245].
ARF4 interacts with OTUB1 (IntAct) [PMID 26752685]; OVOL2 (BioGRID) [PMID 35896951]; PC (BioGRID) [PMID 35844135]; PCBP1 (BioGRID) [PMID 27684187]; PCBP2 (BioGRID) [PMID 26344197]; PCCA (BioGRID) [PMID 35844135]; PCCB (BioGRID) [PMID 35844135]; PDGFRB (IntAct/BioGRID) [PMID 35384245]; PDXDC1 (BioGRID) [PMID 35844135]; PHB1 (BioGRID) [PMID 27025967]; PIH1D1 (BioGRID) [PMID 28515276]; PLEKHA4 (BioGRID) [PMID 31091453]; PLGRKT (IntAct) [PMID 29568061]; PMAIP1 (BioGRID) [PMID 32913203]; POLR1G (BioGRID) [PMID 34079125]; PPFIBP1 (BioGRID) [PMID 35844135]; PPP6C (BioGRID) [PMID 27684187]; PRKN (BioGRID) [PMID 35256949]; PSAT1 (BioGRID) [PMID 26344197]; PSEN1 (IntAct/BioGRID) [PMID 25959826]; PSMA1 (IntAct/BioGRID) [PMID 29568061]; PTEN (BioGRID) [PMID 26561776]; PTPN1 (BioGRID) [PMID 27432908]; PTRH2 (BioGRID) [PMID 29568061]; RAB11A (IntAct/DIP/BioGRID) [PMID 26258637, 29568061].
ARF4 interacts with RAB11FIP3 (IntAct/DIP/HPRD) [PMID 11481332, 26258637]; RAB35 (BioGRID) [PMID 34079125]; RAB3IP (IntAct/DIP) [PMID 26258637]; RAB4A (BioGRID) [PMID 37232246]; RAB8A (IntAct) [PMID 26824392]; RAB9A (IntAct/BioGRID) [PMID 29568061]; RABL3 (BioGRID) [PMID 35844135]; RACK1 (BioGRID) [PMID 26344197]; RAF1 (BioGRID) [PMID 36244648]; RANBP9 (BioGRID) [PMID 34383978, 35833506]; RCHY1 (IntAct/BioGRID) [PMID 21988832]; RHBDD3 (BioGRID) [PMID 35844135]; RHOG (IntAct) [PMID 33513601]; ROR1 (IntAct/BioGRID) [PMID 35384245]; RPL9 (BioGRID) [PMID 35844135]; RPL9P7 (BioGRID) [PMID 35844135]; RPL9P8 (BioGRID) [PMID 35844135]; RPS6 (IntAct/BioGRID) [PMID 29568061]; SCAMP1 (BioGRID) [PMID 35844135]; SDCBP2 (IntAct/BioGRID) [PMID 25416956]; SERPINH1 (BioGRID) [PMID 35271311]; SFXN1 (IntAct/BioGRID) [PMID 29568061]; SIRPA (BioGRID) [PMID 19299420]; SLC25A1 (BioGRID) [PMID 27684187]; SLC30A6 (BioGRID) [PMID 35844135].
ARF4 interacts with SLC5A5 (BioGRID) [PMID 31672844]; SMAP2 (BioGRID) [PMID 35844135]; SMURF1 (BioGRID) [PMID 34662580]; SNAI1 (BioGRID) [PMID 29331416]; SNW1 (IntAct) [PMID 20467437]; SOX2 (BioGRID) [PMID 21280222]; SPRTN (BioGRID) [PMID 33567341]; SQSTM1 (BioGRID) [PMID 33545068]; STAU1 (BioGRID) [PMID 23125841]; STK4 (IntAct) [PMID 23386615]; STOM (BioGRID) [PMID 35844135]; STX5 (BioGRID) [PMID 35844135]; STYK1 (IntAct/BioGRID) [PMID 35384245]; SUMO2 (BioGRID) [PMID 32786267]; SURF6 (BioGRID) [PMID 35844135]; SUZ12 (BioGRID) [PMID 27634302]; TEK (IntAct/BioGRID) [PMID 35384245]; TFRC (BioGRID) [PMID 34709727]; TGOLN2 (IntAct/BioGRID) [PMID 29568061]; TMEM263 (BioGRID) [PMID 35844135]; TOMM22 (IntAct/BioGRID) [PMID 29568061, 35844135]; TRIM28 (BioGRID) [PMID 29955894]; TRIM37 (BioGRID) [PMID 33194618]; TRIM67 (BioGRID) [PMID 36215168]; TRIP11 (BioGRID) [PMID 35844135].
ARF4 interacts with TSPO (BioGRID) [PMID 26344197]; TUBA1A (IntAct/BioGRID) [PMID 29568061]; UBE2N (BioGRID) [PMID 26344197]; UFL1 (BioGRID) [PMID 32807901]; UNK (BioGRID) [PMID 25737280]; USP7 (BioGRID) [PMID 34556124]; VANGL1 (BioGRID) [PMID 35844135]; VAPA (BioGRID) [PMID 26344197]; VAV1 (IntAct/BioGRID) [PMID 31980649, 32203420]; VCL (BioGRID) [PMID 35831314]; VCP (BioGRID) [PMID 35562734]; VIRMA (BioGRID) [PMID 29507755]; WBP11 (BioGRID) [PMID 35271311]; WDR5 (BioGRID) [PMID 33022573]; WSB2 (BioGRID) [PMID 37689310]; WWOX (BioGRID) [PMID 30619736]; WWP1 (BioGRID) [PMID 31340145]; YWHAB (IntAct/BioGRID) [PMID 36931259]; YWHAG (IntAct/BioGRID) [PMID 36931259]; ZBTB2 (BioGRID) [PMID 33301849]; ZDHHC5 (IntAct) [PMID 31402609]; ZRANB1 (BioGRID) [PMID 35944360].